GO term: 4-phosphoerythronate dehydrogenase activity
Species: Pseudomonas aeruginosa PAO1
Database: Gene Ontology annotations
Description: Catalysis of the reaction: 4-phospho-D-erythronate + NAD+ = (R)-3-hydroxy-2-oxo-4-phosphonooxybutanoate + H+ + NADH.
Identifier: GO:0033711
Parent terms: is a oxidoreductase activity, acting on the CH-OH group of donors, NAD or NADP as acceptor
Aspect: molecular function
Evidence codes: IBA biological aspect of ancestor; IEA electronic annotation

Genes annotated directly (1):
- pdxB (erythronate-4-phosphate dehydrogenase): enables, IEA; IBA
